Organism: Homo sapiens
Source: Enrichr library Rummagene signatures
Set type: gene sets mined from supplementary tables of open-access papers
Resource: https://rummagene.com/

Labelled up (39):
- ADCYAP1R1 (ADCYAP receptor type I)
- ADORA1 (adenosine A1 receptor)
- ADRA1B (adrenoceptor alpha 1B)
- APLNR (apelin receptor)
- C3AR1 (complement C3a receptor 1)
- CALCR (calcitonin receptor)
- CALCRL (calcitonin receptor like receptor)
- CNR1 (cannabinoid receptor 1)
- EDNRA (endothelin receptor type A)
- EDNRB (endothelin receptor type B)
- F2RL1 (F2R like trypsin receptor 1)
- GABRA1 (gamma-aminobutyric acid type A receptor subunit alpha1)
- GABRA2 (gamma-aminobutyric acid type A receptor subunit alpha2)
- GABRA4 (gamma-aminobutyric acid type A receptor subunit alpha4)
- GABRA5 (gamma-aminobutyric acid type A receptor subunit alpha5)
- GABRB1 (gamma-aminobutyric acid type A receptor subunit beta1)
- GABRB2 (gamma-aminobutyric acid type A receptor subunit beta2)
- GABRG1 (gamma-aminobutyric acid type A receptor subunit gamma1)
- GABRG2 (gamma-aminobutyric acid type A receptor subunit gamma2)
- GRIA1 (glutamate ionotropic receptor AMPA type subunit 1)
- GRIA2 (glutamate ionotropic receptor AMPA type subunit 2)
- GRIA3 (glutamate ionotropic receptor AMPA type subunit 3)
- GRIA4 (glutamate ionotropic receptor AMPA type subunit 4)
- GRIK1 (glutamate ionotropic receptor kainate type subunit 1)
- GRIK2 (glutamate ionotropic receptor kainate type subunit 2)
- GRIN2B (glutamate ionotropic receptor NMDA type subunit 2B)
- GRM3 (glutamate metabotropic receptor 3)
- LPAR1 (lysophosphatidic acid receptor 1)
- LPAR4 (lysophosphatidic acid receptor 4)
- LPAR6 (lysophosphatidic acid receptor 6)
- NPFFR2 (neuropeptide FF receptor 2)
- NPY1R (neuropeptide Y receptor Y1)
- OXTR (oxytocin receptor)
- P2RY2 (purinergic receptor P2Y2)
- PTAFR (platelet activating factor receptor)
- PTGFR (prostaglandin F receptor)
- SSTR2 (somatostatin receptor 2)
- TACR1 (tachykinin receptor 1)
- VIPR1 (vasoactive intestinal peptide receptor 1)

Gene list: PMC7772531-mmc1.xlsx-DOWN LGG - UP ACBRI371-Neuroactive Ligand-Receptor Interaction
Study: PMC7772531
